GO term: tRNA wobble guanine modification
Species: Escherichia coli K-12
Database: Gene Ontology annotations
Description: The process in which a guanine at position 34 of a tRNA is post-transcriptionally modified. The wobble nucleoside of the tRNA sequence  (position 34) corresponds to the first position of the anticodon.
Identifier: GO:0002099
Parent terms: is a tRNA wobble base modification
Child terms with annotated genes: tRNA queuosine(34) biosynthetic process (8)
Aspect: biological process
Evidence codes: IBA biological aspect of ancestor; IEA electronic annotation; IMP mutant phenotype

Genes annotated directly (2):
- queA (tRNA preQ1(34) S-adenosylmethionine ribosyltransferase-isomerase): acts upstream of or within, IMP PMID:8347586 | involved in, IBA
- tgt (tRNA-guanine transglycosylase): acts upstream of or within, IMP PMID:6804468 | involved in, IBA; IEA

Further genes annotated to more specific terms (6):
- queG (epoxyqueuosine reductase)
- queE (putative 7-carboxy-7-deazaguanine synthase QueE)
- folE (GTP cyclohydrolase 1)
- queD (6-carboxy-5,6,7,8-tetrahydropterin synthase)
- queF (7-cyano-7-deazaguanine reductase)
- queC (7-cyano-7-deazaguanine synthase)
